Organism: Homo sapiens
Source: miEAA, SM2miR mature

microRNAs (12):
hsa-miR-221-3p, hsa-let-7b-5p, hsa-miR-19b-3p, hsa-miR-222-3p, hsa-miR-217-5p, hsa-miR-367-3p, hsa-miR-200c-3p, hsa-miR-302d-3p, hsa-miR-199a-5p, hsa-let-7c-5p, hsa-miR-19a-3p, hsa-miR-372-3p

microRNA set: Activin A
